Organism: Homo sapiens
Source: DSigDB
Evidence: ChEMBL activity

Targets (9):
- BAZ2B (bromodomain adjacent to zinc finger domain 2B): Potency 3981.1 nM
- BLM (BLM RecQ like helicase): Potency 12589.3 nM
- EHMT2 (euchromatic histone lysine methyltransferase 2): Potency 10000.0 nM
- KAT2A (lysine acetyltransferase 2A): Potency 2238.7 nM
- KDM4E (lysine demethylase 4E): Potency 15848.9 nM
- MCL1 (MCL1 apoptosis regulator, BCL2 family member): IC50 441.49 nM
- POLB (DNA polymerase beta): Potency 1122.0 nM
- PTPN7 (protein tyrosine phosphatase non-receptor type 7): IC50 15400.0 nM
- RECQL (RecQ like helicase): Potency 28183.8 nM; Potency 1122.0 nM

Compound: ETYA
